Organism: Homo sapiens
Source: Harmonizome dataset CTD Gene-Disease Associations
Set type: disease
Association: gene-disease associations by manual literature curation
Measurement: association by literature curation

Genes (275):
KCNH2, KCNE1, KCNE2, KCNQ1, PTEN, POMC, SCN5A, CYP3A4, SLC22A2, CYP2D6, CASP3, ABCB1, TNF, IL6, CAT, MAPK3, NUPR1, DRD2, MAPK1, PRL, ASNS, FOS, INS, INHBE, CYP1A2,
ADRB1, SLC2A3, DEPP1, ABCB11, CXCL8, CYP2C9, BCL2, HTR2C, TAGLN, BAX, CRH, SERPINA3, WIPI1, BDNF, EGR1, REN, GDPD3, LSS, NOS2, HMGCS1, SLC22A1, FNDC4, NR0B2, SOD2, NPPA,
ASAH1, IL1B, GSTP1, CASP7, FABP1, SOD1, ADRB2, CCL2, HRH1, NR3C1, CREB1, HPN, RELA, CYP1A1, EGFR, IL4, HTR1A, HTR2A, CYP3A5, CYP2C19, AKT1, TGFB1, AGT, SLC22A3, MAOA,
TP53, BCL2L1, AP1S1, SLC6A4, EDN1, GAD1, MAPK8, VEGFA, JUN, IGF1, ICAM1, HCN4, GSK3B, DRD1, IL1A, S100A9, IL10, ABCG2, VCAM1, NFKB1, RYR2, NPPB, IFNG, ALDH1A1, CYP2C8,
CASP9, TH, CAMK2A, F3, SREBF2, SLC22A5, G6PD, MMP9, HMGCR, CREM, FAS, PHYH, GOT2, MAPK14, PTGS2, CDKN1A, NPY, ABCC2, TAC1, GSTM1, CES2, SPP1, CASP8, HMOX1, ABCC3,
NFKBIA, SREBF1, CYP1B1, RBL2, COL1A1, CCND3, OPRM1, EIF4EBP1, ALB, GNAS, FOSB, NOS3, MMP2, ADRB3, TEX261, PPARG, EGR2, ACHE, CCL3, BIRC5, H2AX, KCNA5, GJA1, PPP2CA, CLU,
HOMER1, SQSTM1, S100A8, ERP29, ITGB1, UGT1A1, EIF4B, RAC1, DDIT3, GFAP, SCD, ABCC1, ST13, FOXO1, DRD3, IRS1, CDK4, CCND1, MSMO1, MTOR, UGT2B17, CDK5, APP, LDLR, CACNA1C,
SERPINE1, TNFRSF1A, CXCL2, NR1I2, CTSS, TIMP1, STAT3, MMP13, IL2, GRIK2, ARC, CYP2E1, GCLM, CTSB, VIM, CASP2, KCNJ3, ATP2A2, BNIP3, RPS6KB1, CYP2J2, KCNJ6, RGS2, UCHL1, GNAI2,
PRKCE, TNFRSF10B, XIAP, STMN1, PENK, PPARGC1A, PRKCD, MYH7, PDE4A, STAR, DBH, PARP1, AADAT, KCND2, TNFSF10, BCL2L11, CFLAR, POR, LEP, KCNK18, ABCA1, MYH6, CALCA, GPX3, TGFB2,
CKM, PPP3CA, DUSP8, NR1I3, GATA4, MPO, DCAF8, ENO1, KCNJ2, UBC, FN1, EIF2A, FOXO3, SQLE, NBN, AVP, CMTM6, GRIA1, ATM, CPT1A, ADORA1, MYC, FGF2, LOX, IGF1R,
RB1, CAMK4, ADRA2A, MACROH2A1, FOSL2, ABL1, FOSL1, CALR, CYCS, BACH1, DUSP1, MAP1B, PCNA, ARRB2, ORM2, CDKN2C, GSR, HIF1A, CTNNB1, LPL, GRIA2, GRK2, GSTA1, HTR1D, CYBB

Gene list: Long QT Syndrome
An autosomal genetic disease that is characterized by delayed repolarization of the heart following a heartbeat increases the risk of episodes of torsade de pointes (TDP, a form of irregular heartbeat that originates from the ventricles). (Human Disease Ontology, DOID_2843)
Link: http://ctdbase.org/detail.go?type=disease&acc=MESH:D008133
